C16orf72
Homo sapiens, miEAA, miRTarBase mature

microRNAs (53):
- hsa-miR-103a-3p
- hsa-miR-107
- hsa-miR-1185-5p
- hsa-miR-1224-5p
- hsa-miR-124-5p
- hsa-miR-15a-5p
- hsa-miR-15b-5p
- hsa-miR-16-5p
- hsa-miR-1827
- hsa-miR-195-5p
- hsa-miR-302f
- hsa-miR-3119
- hsa-miR-3121-5p
- hsa-miR-3605-5p
- hsa-miR-3679-5p
- hsa-miR-371a-5p
- hsa-miR-371b-5p
- hsa-miR-372-5p
- hsa-miR-373-5p
- hsa-miR-377-3p
- hsa-miR-3915
- hsa-miR-424-5p
- hsa-miR-4326
- hsa-miR-4455
- hsa-miR-450b-5p
- hsa-miR-4649-3p
- hsa-miR-4668-3p
- hsa-miR-4689
- hsa-miR-4691-5p
- hsa-miR-4698
- hsa-miR-4781-3p
- hsa-miR-497-5p
- hsa-miR-498-5p
- hsa-miR-500a-5p
- hsa-miR-501-5p
- hsa-miR-511-3p
- hsa-miR-541-3p
- hsa-miR-543
- hsa-miR-609
- hsa-miR-616-5p
- hsa-miR-651-5p
- hsa-miR-6513-3p
- hsa-miR-654-5p
- hsa-miR-6748-5p
- hsa-miR-6749-3p
- hsa-miR-6769a-5p
- hsa-miR-6769b-5p
- hsa-miR-6772-5p
- hsa-miR-6792-3p
- hsa-miR-6838-5p
- hsa-miR-6858-5p
- hsa-miR-8063
- hsa-miR-92a-2-5p
